# Nuclear receptor subfamily 1 group H (NR1H)

Organism: Homo sapiens
Source: HGNC gene groups

Members (4):
- NR1H2 (nuclear receptor subfamily 1 group H member 2)
- NR1H3 (nuclear receptor subfamily 1 group H member 3)
- NR1H4 (nuclear receptor subfamily 1 group H member 4)
- NR1H5P (nuclear receptor subfamily 1 group H member 5, pseudogene)

Identifier: HGNC group 2083
Parent terms: subgroup of Nuclear hormone receptors (NR)
